doxorubicin metabolic process
Homo sapiens, Harmonizome dataset GO Biological Process Annotations 2025

The chemical reactions and pathways involving doxorubicin, an anthracycline antibiotic, used in cancer chemotherapy. (Gene Ontology, GO_0044598)

Link: http://amigo.geneontology.org/amigo/term/GO:0044598
Set type: biological process
Association: gene-biological process associations from curated gene annotations
Measurement: association by literature curation

Genes (10):
AKR1A1, AKR1B1, AKR1B10, AKR1C1, AKR1C2, AKR1C3, AKR1C4, AKR7A2, CBR4, SULT1C4
